Organism: Drosophila melanogaster
Source: FlyEnrichr library GO Biological Process GeneRIF Predicted zscore
Set type: genes predicted for the term from their co-expression with genes already linked to it

Genes (92):
MAPk-Ak2, ImpL2, Cdc42, l(2)gd1, Rop, sw, Nsun2, Jra, Eb1, scf, EndoGI, Rab11, Arp3, Swip-1, blanks, Pngl, step, cpb, spi, Rab6, pnr, dos, JhI-21, brn, imd,
raw, GM130, RhoGAP18B, Syb, drk, scaf, kay, CG7054, asrij, Shc, Grasp65, Septin2, Exo84, spz, Opa1, CaBP1, Arf1, ena, Atg6, AGO2, mst, CDase, Xbp1, eca, Rala,
loco, cpa, mbf1, Uvrag, fs(1)Yb, shrb, Pvr, Rac1, Dark, Mo25, Gtpx, mtSSB, CG3251, Myo31DF, SREBP, Hipk, Vps16A, Yif1, mTerf3, PPO3, sqh, gammaCOP, cindr, Moe, zfh1,
Manf, pnt, Tbce, Sara, S6k, Gr61a, Rae1, yata, CG5961, Strica, egr, Sec6, Gale, Rip11, CtsL1, Pat1, Sar1

Set: carbohydrate metabolic process (GO:0005975)
